IDG Drug Targets 2022
Organism: Homo sapiens
Source: Enrichr
Each entry lists protein targets of a drug or compound.

## Spironolactone
Genes: AR, SLC47A1, NR1I2, PGR, NR3C2, NR3C1, ESR2, CYP2C19

## Stanozolol
Genes: AR, CYP2C9, CYP2D6, ADORA3, PGR, ESR1, CYP2C19

## Suxamethonium
Genes: CHRND, ACHE, CHRNA1, CHRNE, CHRNG, CHRNB1

## Pimecrolimus
Genes: IL5, FKBP1A, PPP3CC, IFNG, IL2

## Darifenacin
Genes: CHRM3, CHRM4, CHRM1, CHRM2, CHRM5, ADRB1, ADRB2, DRD2

## Emetine
Genes: RBBP9, ADRA1D, ADRA2C, ADRA1B, ADRA1A, ADRA2A

## Levonorgestrel
Genes: AR, PGR, ESR1, NR3C1, SLC6A4, SHBG

## Brigatinib
Genes: INSR, FLT3, ROS1, EGFR, IGF1R, ALK

## Terbinafine
Genes: SIGMAR1, SQLE, CYP2D6, SLC6A2, PGRMC1, ADRA2A

## Armodafinil
Genes: CYP1A2, DRD2, DRD3, SLC6A3, ADRA1B, CYP2C19

## Eszopiclone
Genes: GABRA3, GABRA2, GABRB2, GABRA1, GABRA5, GABRA4, GABRG3, GABRG2

## Tetrabenazine
Genes: SCN3A, DRD2, SCN1A, SLC18A1, ADRA2C, SLC18A2, SCN2A, ADRA2A

## Nalfurafine
Genes: OPRD1, OPRK1, HCRTR1, MAPK3, OPRM1, MAPK1, OPRL1

## Levothyroxine
Genes: TTR, MDH2, THRB, THRA, MIF, NR1H4, THAP1

## Aclidinium Bromide
Genes: CHRM3, CHRM4, CHRM1, CHRM2, CHRM5

## Tiotropium Bromide
Genes: CHRM3, CHRM4, CHRM1, CHRM2, CHRM5

## Teniposide
Genes: ABCB1, ABCC3, ABCC6, TOP2A, ABCG2

## Tolcapone
Genes: TTR, ABCB11, GPR35, KLF10, COMT

## Tolfenamic Acid
Genes: AR, TTR, AKR1C3, PTGS1, PTGS2

## Tolmetin
Genes: CXCL8, AKR1B1, GLO1, PTGS1, PTGS2

## Dicoumarol
Genes: NQO1, CYP2C9, VKORC1, GPR35, AKR1B1, MAPK1, PCSK7

## Benzquinamide
Genes: DRD2, DRD3, ADRA2C, DRD4, ADRA2B, PTGS2, ADRA2A

## Treprostinil
Genes: PTGER1, PTGIR, PTGER2, PTGER3, PTGER4, PTGDR

## Atazanavir
Genes: ABCB1, CYP2C9, UGT1A1, CYP1A2, CYP3A4

## Triflupromazine
Genes: BCHE, ABCB1, TPR, HTR2A, DRD2

## Trihexyphenidyl
Genes: SIGMAR1, CHRM3, CHRM4, CHRM1, CHRM2, CHRM5, CYP2D6

## Lanreotide
Genes: SSTR1, SSTR2, SSTR3, SSTR4, SSTR5

## Alprenolol
Genes: ADRB1, HTR2A, ADRB2, ADRB3, HTR1A, FDFT1

## Tropicamide
Genes: CHRM3, CHRM4, CHRM1, CYP2C9, CHRM2, CHRM5, CYP2C19

## Ubenimex
Genes: LAP3, ANPEP, MMP2, RNPEP, ERAP1, LTA4H, LNPEP, NPEPPS

## Valproic Acid
Genes: ALDH5A1, HDAC1, HDAC2, AKR1B1, UGT1A5, AKR1A1

## Venlafaxine
Genes: HTR2C, HTR2A, SLC6A2, SLC6A3, HTR6, SLC6A4, ADRA1A

## Thiamine
Genes: THTPA, TKTL1, HSP90AA1, TPK1, TKT, SLC19A2

## Nicotinic Acid
Genes: APP, HCAR3, NNMT, HCAR2, NAMPT, QPRT

## Hydrochlorothiazide
Genes: SLC12A3, CA2, CA1, CA4, KCNMA1

## Diflunisal
Genes: TTR, CA2, CA1, PTGS1, DHFR, PTGS2

## Voriconazole
Genes: CYP2C9, CYP11A1, CYP46A1, CYP3A4, CYP2C19

## Ximelagatran
Genes: F7, PROC, F11, F10, PLAU, F2, PLAT, PLG

## Oxitriptan
Genes: HTR7, HTR2C, HTR2A, HTR2B, HTR1A

## Zileuton
Genes: LTB4R, CYSLTR2, ALOX5, EPHX2, ALOX15, ALOX5AP, LTA4H, PTGES

